# larval posterior pharyngeal gustatory receptor neuron PP6

Organism: Drosophila melanogaster
Source: Alliance of Genome Resources curated wild-type expression

Gustatory receptor neuron PP6 of the larval posterior pharyngeal sense organ. There is one of these cells per hemisphere and it expresses Gr28a.

Genes expressed here (2):
- Gr28a (Gustatory receptor 28a): (third instar larval stage, in situ reporter) PMID:27486388
- Gr93d (Gustatory receptor 93d): (third instar larval stage, in situ reporter) PMID:27486388

Identifier: FBbt:00047445
Synonyms: GRN PP6; larval gustatory receptor neuron of the hypopharyngeal organ PP6
Parent terms: is a larval gustatory receptor neuron of the posterior pharyngeal sense organ
